# positive regulation of protein localization to early endosome

Organism: Gallus gallus
Source: Gene Ontology annotations
Aspect: biological process
Evidence codes: IBA biological aspect of ancestor; IEA electronic annotation

Any process that activates or increases the frequency, rate or extent of protein localization to early endosome.

Genes annotated directly (5):
- EZR (ezrin): involved in, IBA; IEA
- MSN (moesin): involved in, IBA; IEA
- NF2 (neurofibromin 2): involved in, IBA
- NF2L (neurofibromin 2-like): involved in, IBA
- RDX (radixin): involved in, IBA; IEA

Genes annotated directly: involved in, IEA (4):
DTX3L EGF ROCK2 SORL1

Identifier: GO:1902966
Synonyms: positive regulation of protein localisation in early endosome; positive regulation of protein localisation to early endosome; positive regulation of protein localization in early endosome; up regulation of protein localisation in early endosome; up regulation of protein localisation to early endosome; up regulation of protein localization in early endosome
Parent terms: is a regulation of protein localization to early endosome; is a positive regulation of protein localization to endosome
Regulates: positively regulates protein localization to early endosome
